# Forced Vital Capacity

Organism: Homo sapiens
Source: Harmonizome dataset dbGAP Gene-Trait Associations
Set type: trait
Association: gene-trait associations curated from genetic association studies
Measurement: genetic association by data aggregation from genome-wide association and other genetic association studies

The volume of air that is exhaled by a maximal expiration following a maximal inspiration. (Experimental Factor Ontology, EFO_0004312)

Genes (34):
COL21A1, SYNE1, RIMS2, PLPPR4, DROSHA, FRAS1, NCOA7, TMEM181, ADGRB3, MYO10, SLC2A13, ESR1, GALNTL6, GYS1, FKBP14, PLEKHA8, LBX1-AS1, NELL1, CAMKK1, DYNC1I1, OR52B6, MAML2, NLRP5, ANK2, NTRK3,
PPP2R3A, CDH10, PPP1R7, NEU2, KLHL1, JAZF1, ADCY9, GABBR2, METTL15
